lncRNA625
Homo sapiens, LncTarD

Negatively regulated targets (1):
- MIR432 (microRNA 432): Prostate cancer, sponge, cell proliferation(-);apoptosis process(+); PMID 28678327
